Organism: Bos taurus
Source: Gene Ontology annotations
Aspect: molecular function
Evidence codes: IBA biological aspect of ancestor; IDA direct assay; IEA electronic annotation; ISS sequence or structural similarity; TAS traceable author statement

Genes annotated directly (19):
- RPTOR (regulatory associated protein of MTOR complex 1): contributes to, IEA
- TSSK1: enables, IEA; IBA; ISS
- MAPK1 (mitogen-activated protein kinase 1): enables, IDA (has input UniProtKB:P00558) PMID:26942675; IEA; ISS; ISS (has input UniProtKB:P28563); 1 more
- PLK1 (polo like kinase 1): enables, ISS; IBA; IEA
- MAPK11 (mitogen-activated protein kinase 11): enables, IBA; IEA
- CSNK1A1 (casein kinase 1 alpha 1): enables, IDA (occurs in mammary gland; happens during lactation) PMID:6952938; IEA; ISS; IBA
- PLK4 (polo like kinase 4): enables, ISS
- LIMK2 (LIM domain kinase 2): enables, IEA; IBA; ISS
- MLST8 (MTOR associated protein, LST8 homolog): contributes to, IEA
- CLK3 (CDC like kinase 3): enables, ISS; IBA
- MAPKAP1 (MAPK associated protein 1): contributes to, IEA
- CHUK (component of inhibitor of nuclear factor kappa B kinase complex): enables, ISS; IBA
- IKBKE (inhibitor of nuclear factor kappa B kinase subunit epsilon): enables, IBA; IEA
- ROCK2 (Rho associated coiled-coil containing protein kinase 2): enables, TAS; IEA
- CDK1 (cyclin dependent kinase 1): enables, ISS
- CSNK1D (casein kinase 1 delta): enables, IDA (occurs in mammary gland; happens during lactation) PMID:6952938; IEA; IBA
- AURKB (aurora kinase B): enables, IDA PMID:22422861; IEA
- CSNK1B (casein kinase I beta): enables, IDA (occurs in mammary gland; happens during lactation) PMID:6952938; IEA; IBA
- NLK (nemo like kinase): enables, ISS; IBA; IEA

Genes annotated directly: enables, IEA (247):
SRPK1, RPS6KA4, CDK17, MARK3, ULK1, TSSK2, MAST2, STK32C, RSKR, TNK1, CIT, PIK3R4, PLK5, TNK2, BUB1, EIF2AK2, HASPIN, TNNI3K, DMPK, BMPR2, PIK3CB, MAPK9, MAST4, DIPK1C, MINK1,
NEK11, WNK2, AURKC, CDK7, BRAF, PCK2, ALPK1, SPEG, MARK4, TAOK2, EEF2K, MAST3, ALPK3, KSR2, PRKG1, MYLK3, PGK1, MAPKAPK5, LMTK3, MARK2, CDK18, PDIK1L, HUNK, CDK12, DAPK3,
MAP4K5, CAMK2G, G3MX00, GRK3, KSR1, RPS6KA2, PHKG1, MAP2K3, CAMKK1, PRKD1, AURKA, SYK, STK38L, RIOK2, MAP2K7, MAP3K12, CAMK1D, MAP3K7, STK36, SIK3, RPS6KC1, RPS6KL1, GAK, ARAF, DCLK3,
SLK, CDK8, PRKAA2, BMPR1A, SMG1, CDKL4, DYRK1B, TOP1, CILK1, DYRK3, MAP3K14, CAMK2A, NEK7, PIK3CA, WEE2, VRK2, ALPK2, TSSK5, CAMKK2, PRKACB, MOK, MAP3K21, MAP4K2, PIK3CG, MYLK4,
MAP3K9, CDKL5, MAP3K11, LOC101905399, ACVR1B, CSNK1G2, STK26, TLK2, IRAK1, PDPK1, CDK19, MOS, EIF2AK3, MAP3K6, DYRK4, A0ABI0P3N8, TTBK2, MAP3K10, LMTK1, BRSK2, RAF1, STK24, CDK15, TAOK3, STK40,
ACVR1C, PAK4, BCR, WNK4, SGK2, DAPK1, MAP3K4, CSNK2B, EIF2AK1, WEE1, PLK2, EIF2AK4, SBK1, ACVRL1, MAP3K8, ABL1, CAMK1G, DAPK2, CDC7, MAP4K1, GRK7, MKNK1, GRK6, MYLK, STK3,
TRPM6, STK35, SRPK2, MAP3K15, ACVR1, CHEK2, PRKAA1, BMPR1B, PNCK, RPS6KA6, MAP2K2, CASK, PRKG2, STK32B, KALRN, A0ABI0P0X3, TP53RK, TBK1, TGFBR2, DCAF1, RPS6KA5, PBK, CDC42BPA, CSNK1E, GRK2,
RIPK3, NUAK2, LRRK1, RIPK4, CDK6, IRAK4, TNIK, MAP3K20, MKNK2, ULK2, MAP2K4, PINK1, CDK14, MTOR, DCLK2, MAP3K5, PKMYT1, GSK3B, RIPK1, MAPKAPK2, MAP2K1, CDKL1, MAPK10, PLK3, NEK1,
PRKCD, WNK3, PRKCQ, NEK10, NME7, DCLK1, NEK4, PAK6, BUB1B, LMTK2, A0AAA9TJD5, FASTK, ERN1, TRPM7, ACVR2B, RPS6KA1, MAP2K5, NEK3, IRAK3, LRRK2, MAP3K19, CAMK4, AKT3, STK16, MAPK8,
PRKD2, SBK3, PRKCZ, CDK20, PIKFYVE, CDK3, TRIO, RPS6KA3, GRK1, HTATIP2, CDKL2, NEK6, TAF1, GRK4, CAMK1, BRSK1, WNK1, LOC505773, CDK16, MAP4K3, NEK5, NME1

Genes annotated directly: enables, IEA; IBA (91):
- A0A3Q1MI36
- AKT2
- ATM
- ATR
- BMP2K (BMP2 inducible kinase)
- CDC42BPB (CDC42 binding protein kinase beta)
- CDC42BPG (CDC42 binding protein kinase gamma)
- CDK11 (cyclin dependent kinase 11)
- CDKL3 (cyclin dependent kinase like 3)
- CHEK1 (checkpoint kinase 1)
- CLK1 (CDC like kinase 1)
- CLK2 (CDC like kinase 2)
- CLK4 (CDC like kinase 4)
- CSNK1G1 (casein kinase 1 gamma 1)
- CSNK1G3 (casein kinase 1 gamma 3)
- CSNK2A2 (casein kinase 2 alpha 2)
- DYRK1A (dual specificity tyrosine phosphorylation regulated kinase 1A)
- DYRK2 (dual specificity tyrosine phosphorylation regulated kinase 2)
- ERN2 (endoplasmic reticulum to nucleus signaling 2)
- GSK3A (glycogen synthase kinase 3 alpha)
- HIPK1 (homeodomain interacting protein kinase 1)
- HIPK2 (homeodomain interacting protein kinase 2)
- HIPK3 (homeodomain interacting protein kinase 3)
- HIPK4 (homeodomain interacting protein kinase 4)
- LATS1 (large tumor suppressor kinase 1)
- LATS2 (large tumor suppressor kinase 2)
- LIMK1 (LIM domain kinase 1)
- LOC100138998 (casein kinase I)
- LOC613515 (casein kinase I)
- MAK (male germ cell associated kinase)
- MAP3K1 (mitogen-activated protein kinase kinase kinase 1)
- MAP3K13 (mitogen-activated protein kinase kinase kinase 13)
- MAP4K4 (mitogen-activated protein kinase kinase kinase kinase 4)
- MAPK13 (mitogen-activated protein kinase 13)
- MAPK3 (mitogen-activated protein kinase 3)
- MAPK4 (mitogen-activated protein kinase 4)
- MAPK6 (mitogen-activated protein kinase 6)
- MAPK7 (mitogen-activated protein kinase 7)
- MARK1 (microtubule affinity regulating kinase 1)
- MAST1
- MELK (maternal embryonic leucine zipper kinase)
- MTERF4 (mitochondrial transcription termination factor 4)
- MYO3A (myosin IIIA)
- MYO3B (myosin IIIB)
- NEK2 (NIMA related kinase 2)
- NEK8 (NIMA related kinase 8)
- NEK9 (NIMA related kinase 9)
- NIM1K
- NUAK1 (NUAK family kinase 1)
- OXSR1 (oxidative stress responsive kinase 1)
- PAK2 (p21 (RAC1) activated kinase 2)
- PAK3 (p21 (RAC1) activated kinase 3)
- PAK5 (p21 (RAC1) activated kinase 5)
- PIM2
- PIM3
- PKN2 (protein kinase N2)
- PKN3 (protein kinase N3)
- PRKCA (protein kinase C alpha)
- PRKCE (protein kinase C epsilon)
- PRKCG (protein kinase C gamma)
- PRKCH (protein kinase C eta)
- PRKCI (protein kinase C iota)
- PRKD3 (protein kinase D3)
- PRKDC (protein kinase, DNA-activated, catalytic subunit)
- PSKH1
- RIOK1 (RIO kinase 1)
- RPS6KB1 (ribosomal protein S6 kinase B1)
- RPS6KB2 (ribosomal protein S6 kinase B2)
- SBK2 (SH3 domain binding kinase family member 2)
- SGK1 (serum/glucocorticoid regulated kinase 1)
- SGK3 (serum/glucocorticoid regulated kinase family member 3)
- SIK1 (salt inducible kinase 1)
- SIK2 (salt inducible kinase 2)
- SNRK (SNF related kinase)
- SRPK3 (SRSF protein kinase 3)
- STK11
- STK17A
- STK17B
- STK25
- STK32A
- STK33
- STK38
- TAOK1 (TAO kinase 1)
- TLK1 (tousled like kinase 1)
- TSSK3
- TSSK4
- TSSK6
- TTBK1 (tau tubulin kinase 1)
- TTK (TTK protein kinase)
- UHMK1 (U2AF homology motif kinase 1)
- ULK3 (unc-51 like kinase 3)

Genes annotated directly: enables, IBA (6):
- MAPK14 (mitogen-activated protein kinase 14)
- FJX1 (four-jointed box kinase 1)
- VRK3
- FAM20C (FAM20C golgi associated secretory pathway kinase)
- MAP3K2 (mitogen-activated protein kinase kinase kinase 2)
- STKLD1

Genes annotated directly: enables, IEA; ISS (9):
BCKDK, CDK5, CDK9, GRK5, MAPKAPK3, PRKACA, RIPK2, ROCK1, STK10

Genes annotated directly: enables, IEA; ISS; IBA (14):
VRK1, PIM1, MASTL, IKBKB, AKT1, PRKCB, PRP4K, RIOK3, CSNK2A1, PKN1, PAK1, CDK10, STK4, AAK1

Shown not to apply (1):
- ILK (integrin linked kinase): enables, ISS

Further genes annotated to more specific terms (22):
A0AAF6ZA83, ACVR2A, AMHR2, CAMK2B, CAMK2D, CCND3, CDK13, CDK2, CDK4, DGKQ, LY6G6E, MAP3K3, MAPK12, MAPK15, MYLK2, PDK1, PDK2, PDK4, PHKG2, SOSTDC1, TGFBR1, TGFBR3

GO term: protein serine/threonine kinase activity
Catalysis of the reactions: ATP + protein serine = ADP + protein serine phosphate, and ATP + protein threonine = ADP + protein threonine phosphate.
Identifier: GO:0004674
Parent terms: is a protein kinase activity
Child terms with annotated genes: transmembrane receptor protein serine/threonine kinase activity (15); 3-phosphoinositide-dependent protein kinase activity (1); DNA-dependent protein kinase activity (1); AMP-activated protein kinase activity (2); calcium/calmodulin-dependent protein kinase activity (19); myosin light chain kinase activity (2); cyclic nucleotide-dependent protein kinase activity (6); cyclin-dependent protein serine/threonine kinase activity (30); eukaryotic translation initiation factor 2alpha kinase activity (4); diacylglycerol-dependent serine/threonine kinase activity (16); G protein-coupled receptor kinase activity (7); MAP kinase activity (14); MAP kinase kinase kinase activity (20); ribosomal protein S6 kinase activity (2); pyruvate dehydrogenase (acetyl-transferring) kinase activity (4); MAP kinase kinase kinase kinase activity (4); RNA polymerase II CTD heptapeptide repeat kinase activity (8); IkappaB kinase activity (3); calcium-dependent protein serine/threonine kinase activity (10); GTP-dependent protein kinase activity (1); histone H3S10 kinase activity (1); histone H3T11 kinase activity (2); histone H3T6 kinase activity (1); histone H2AXS139 kinase activity (1); histone H3S28 kinase activity (2); [hydroxymethylglutaryl-CoA reductase (NADPH)] kinase activity (2); [3-methyl-2-oxobutanoate dehydrogenase (acetyl-transferring)] kinase activity (1); tau-protein kinase activity (12); histone H3T3 kinase activity (1); Rho-dependent protein serine/threonine kinase activity (2); histone H1-4S187 kinase activity (1); histone H1-4S27 kinase activity (1); histone H1-4S35 kinase activity (1); histone H3T45 kinase activity (1); histone H2AT120 kinase activity (1)
